GO term: succinate-semialdehyde dehydrogenase binding
Species: Sus scrofa
Database: Gene Ontology annotations
Description: Binding to succinate-semialdehyde dehydrogenase.
Identifier: GO:0032145
Synonyms: succinic semialdehyde dehydrogenase binding
Parent terms: is a enzyme binding
Aspect: molecular function
Evidence codes: IDA direct assay

Genes annotated directly (1):
- ABAT (4-aminobutyrate aminotransferase): enables, IDA PMID:6470007
